Gene set: Impaired Cued Conditioning Behavior MP:0009456
Species: Mus musculus
Database: Enrichr library MGI Mammalian Phenotype Level 4 2024
Set type: genes associated with a phenotype
Resource: http://www.informatics.jax.org/

Genes (72):
- Ankfn1 (ankyrin-repeat and fibronectin type III domain containing 1)
- Arid1b (AT-rich interaction domain 1B)
- Arx (aristaless related homeobox)
- Auts2 (autism susceptibility candidate 2)
- Bbs4 (Bardet-Biedl syndrome 4)
- Camk4 (calcium/calmodulin-dependent protein kinase IV)
- Cbarp (calcium channel, voltage-dependent, beta subunit associated regulatory protein)
- Cdkl5 (cyclin dependent kinase like 5)
- Chrm3 (cholinergic receptor, muscarinic 3, cardiac)
- Cnr1 (cannabinoid receptor 1)
- Comt (catechol-O-methyltransferase)
- Crtc1 (CREB regulated transcription coactivator 1)
- Ctsa (cathepsin A)
- Dbn1 (drebrin 1)
- Ehmt1 (euchromatic histone methyltransferase 1)
- Eif4h (eukaryotic translation initiation factor 4H)
- Eps8l2 (EPS8-like 2)
- Esr2 (estrogen receptor 2 (beta))
- Fgf13 (fibroblast growth factor 13)
- Fmr1 (fragile X messenger ribonucleoprotein 1)
- Ftsj1 (FtsJ RNA 2'-O-methyltransferase 1)
- Fuca1 (fucosidase, alpha-L- 1, tissue)
- Fxyd6 (FXYD domain-containing ion transport regulator 6)
- Fzd3 (frizzled class receptor 3)
- G2e3 (G2/M-phase specific E3 ubiquitin ligase)
- Gatad2b (GATA zinc finger domain containing 2B)
- Git1 (GIT ArfGAP 1)
- Gmppa (GDP-mannose pyrophosphorylase A)
- Gnpat (glyceronephosphate O-acyltransferase)
- Gpr88 (G-protein coupled receptor 88)
- Gria1 (glutamate receptor, ionotropic, AMPA1 (alpha 1))
- Idnk (IDNK gluconokinase)
- Kcnt1 (potassium channel, subfamily T, member 1)
- Kdm5c (lysine demethylase 5C)
- Kif21b (kinesin family member 21B)
- Ksr1 (kinase suppressor of ras 1)
- Lgals3 (lectin, galactose binding, soluble 3)
- Mapt (microtubule-associated protein tau)
- Matr3 (matrin 3)
- Mecp2 (methyl CpG binding protein 2)
- Myt1l (myelin transcription factor 1-like)
- Ncf1 (neutrophil cytosolic factor 1)
- Nexmif (neurite extension and migration factor)
- Nlgn3 (neuroligin 3)
- Arc (activity regulated cytoskeletal-associated protein)
- Npr2 (natriuretic peptide receptor 2)
- Nrg3 (neuregulin 3)
- Nrn1 (neuritin 1)
- Omd (osteomodulin)
- P2rx5 (purinergic receptor P2X, ligand-gated ion channel, 5)
- Pde4b (phosphodiesterase 4B, cAMP specific)
- Pomk (protein-O-mannose kinase)
- Psd3 (pleckstrin and Sec7 domain containing 3)
- Ptchd1 (patched domain containing 1)
- Ptma (prothymosin alpha)
- Rab39b (RAB39B, member RAS oncogene family)
- Septin14 (septin 14)
- Slc6a1 (solute carrier family 6 (neurotransmitter transporter, GABA), member 1)
- Slitrk2 (SLIT and NTRK-like family, member 2)
- Sowaha (sosondowah ankyrin repeat domain family member A)
- Sp4 (trans-acting transcription factor 4)
- Src (src proto-oncogene, non-receptor tyrosine kinase)
- Syngap1 (synaptic Ras GTPase activating protein 1 homolog (rat))
- Tcf4 (transcription factor 4)
- Tmem35a (transmembrane protein 35A)
- Trpv1 (transient receptor potential cation channel, subfamily V, member 1)
- Tubg1 (tubulin, gamma 1)
- Upf3b (UPF3 regulator of nonsense transcripts homolog B (yeast))
- Washc4 (WASH complex subunit 4)
- Wwc1 (WW, C2 and coiled-coil domain containing 1)
- Zfyve27 (zinc finger, FYVE domain containing 27)
- Zic2 (zinc finger protein of the cerebellum 2)
